Organism: Homo sapiens
Source: miEAA, miRPathDB GO Cellular component mature

microRNAs (1):
hsa-miR-574-5p

microRNA set: axon initial segment
